# nucleus organization

Organism: Canis lupus familiaris
Source: Gene Ontology annotations
Aspect: biological process
Evidence codes: IBA biological aspect of ancestor; IEA electronic annotation

A process that is carried out at the cellular level which results in the assembly, arrangement of constituent parts, or disassembly of the nucleus.

Genes annotated directly (1):
- PRM2 (protamine 2): involved in, IBA; IEA

Genes annotated directly: involved in, IEA (9):
- CHMP1A (charged multivesicular body protein 1A)
- CHMP2A (charged multivesicular body protein 2A)
- CHMP2B (charged multivesicular body protein 2B)
- CHMP3 (charged multivesicular body protein 3)
- CHMP4A (charged multivesicular body protein 4A)
- CHMP4C (charged multivesicular body protein 4C)
- CHMP7 (charged multivesicular body protein 7)
- PLEC (plectin)
- VPS4A (vacuolar protein sorting 4 homolog A)

Further genes annotated to more specific terms (60):
LOC119865231, PYGO1, NUP205, TOR1AIP1, AGFG2, WRAP53, ANKLE2, TMEM43, SPAST, RTN4, DMPK, SUN1, TPR, USP36, TNP2, NUP98, TMEM170A, BRDT, CCER1, A0A8I3NQQ8, NUP54, LEMD2, TOR1A, CTDNEP1, NUP107,
CHD5, PML, HABP4, DES, WEE2, BEND3, PYGO2, DCTN1, ZPR1, ACTR6, LMNB2, LEMD3, ZMPSTE24, NSFL1C, LMNB1, NDC1, LMNA, USPL1, REEP3, UBXN2B, NUP153, CHMP5, TNP1, NEMP1, TSSK6,
SUN2, BANF1, AGFG1, TOR1B, RRP8, CHMP4B, NUP133, NUP35, SYNE1, CDK1

Identifier: GO:0006997
Synonyms: nuclear organisation; nuclear organization
Parent terms: is a organelle organization
Child terms with annotated genes: nuclear envelope organization (33); nuclear pore organization (11); nucleolus organization (4); spermatid nucleus differentiation (11); spermatid nucleus elongation (1); nuclear body organization (5); female pronucleus assembly (1); nuclear matrix organization (3); nuclear pore localization (3)
